Gene list: RNF113A human tf ARCHS4 coexpression
Species: Homo sapiens
Database: Enrichr library ARCHS4 TFs Coexp
Set type: genes whose expression correlates most with the named gene across public RNA-seq samples
Resource: http://amp.pharm.mssm.edu/archs4

Genes (299):
B2M, OSTF1, TIMM17A, CRYZL1, ZNF622, RFPL4B, DNAJC15, PPIE, ARL4D, NUDC, SERTAD3, C16orf54, PIK3CG, KHDC3L, NFKBIA, RP11-234A1.1, PRAMEF6, HNRNPCL2, TRBC1, RP11-70F11.2, FGFR1OP2, EIF6, POLE3, EIF1AD, RP11-520H14.1,
TRAC, IL32, MRPL16, ARGFX, AC002075.4, TRAPPC1, TMEM205, DUXB, PSMB8, RPL30P7, PRAMEF14, MFSD2A, SOX15, ATP6V0B, AC004057.1, PQBP1, GPKOW, EMC4, AL672296.1, PIN1, MSTO2P, C9orf78, ZNF534, RP1-72A23.3, PRAMEF15,
ACTBP2, SF3B5, RASSF1, UBL7, ZNF296, TRIM75, PRAMEF5, ZSCAN4, PRAMEF4, TAS1R1, TRBV4-3, EIF1, DUXA, HDDC3, PDRG1, RP11-432M8.17, ZNF723, FTLP3, ZNF408, CLPP, SUCLG2P4, GNLY, BECN2, DUSP12, ZNF735,
CNPY2, GPATCH3, BUD31, SRA1, DPPA3, PCID2, IL2RG, LTB, ZNF679, RP11-85G20.1, PRAMEF19, OSER1, LCK, NCBP2AS2, CD8A, SNRPEP10, UQCR11, SERTAD1, BOLA2, MRPL55, RP11-644F5.10, RPS26P56, CCNE1, RPL19P13, RP11-402P6.15,
APOBEC3D, TRAV8-3, GLRX, SH3BGRL3, CXorf65, TRBV3-1, VAMP8, EIF4A3, KHDC1L, CREB3, ARHGDIB, PIM2, ZNF830, RP11-613H2.3, PRR13, TEX19, RP4-796I17.5, DPPA3P2, KLF17, TRBV4-1, EIF4A1P4, PCGF1, IMP4, CD3E, HNRNPCL4,
CCDC28A, ZNF394, NDUFAF3, CKLF, KHDC1P1, TMEM179B, NPRL2, SDHB, CSNK2B, HLA-G, RP4-612B18.1, HSPA8P11, ALG1L15P, TRBJ2-6, PRAMEF26, RABEPK, RAMACL, CD3D, ARL6IP5, HNRNPCL1, PRAMEF18, RABIF, BRDT, S100A4, SSX4,
AC002985.3, NOSIP, HNRNPCL3, SEC13, C1orf56, AURKAIP1, EOLA2, PRAMEF17, TMCO4, AC079250.1, NANS, COG2, SLIRP-OT1, ASF1A, TAF7, UQCC4, CD52, IMP3, SNU13, LAX1, PTGR3, APOBEC3C, RP11-500M8.7, ISY1, SUGP1,
TBCC, AC078899.3, EMC7, GEMIN7, TPRX1, RP11-1035H13.3, AC127070.1, DPRX, MAD2L1BP, CCL5, ATG101, COPE, BIK, SCNM1, ABT1, COX14, ZNF280A, RPL35AP19, NDUFS3, NOL12, RPL3P8, PFN1, RPS7P5, PSME2, NAA11,
EIF3FP3, TPRX2, CYCS, C1DP2, BTN1A1, RPF2, AC005336.5, NGDN, NCK1, AL022067.1, CARD19, ZC3H12D, NUDT22, CHMP6, RPL13AP2, RP11-763B22.3, DPM2, TSC22D3, SIGIRR, CYB561D2, RP11-554D14.4, RP11-10F11.4, NANOGNB, CCNQ, DAZAP2,
ZIM3, CFL1, CNOT9, BABAM1, RP1-37E16.12, IQCB2P, HARBI1, PRAMEF12, AURKC, ARPC2, RPL15P1, PDCL3, CD69, MYL6P5, ZSCAN5B, CD2, PPP1CA, PSMB10, TRBC2, C14orf119, CPEB1, LSM1, ATP6V0E1, YIPF5, FOXR1,
PRAMEF22, MBD3L2, RP11-353H3.1, TIMM8A, YRDC, STX10, WDR45, PSMD13, UBB, NDUFV2P1, RP11-5P22.1, RP11-599B13.6, TMSB4XP1, CTB-25J19.1, GET3, PSMB9, SAP30BP, TMSB4X, PRAMEF11, TFPT, USP4, DDIT3, BRMS1, PRAMEF25, CCDC12,
NKG7, PPIAP31, PRAMEF27, CTD-2643K12.1, PRAMEF20, PRAMEF9, RP11-88I21.1, RP11-257K9.8, DUSP18, HMOX2, HOXB2, TRBV21-1, ELF4, SPMIP9, SNAI1P1, GMFG, CDK2AP2, MYDGF, DDX39A, TRIM60, MED10, H3-5, HCST, FAM151A
